Organism: Homo sapiens
Source: ChEA3 tissue library, pancreas
Content: genes co-expressed with the factor in samples of this tissue

Co-expressed genes (300):
SP100, TRIM22, CCDC146, MLKL, DYNC2I1, NBPF19, NBPF14, MIS18BP1, PHB1P19, XAF1, ARID4A, CTD-2583A14.11, EMC3-AS1, RBM41, C5AR1, SPDYE10, CCDC191, TCHP, RPS14P4, HSH2D, ERICH1, ZC3H13, CASP8, BOD1L1, PGM5P2,
PROSER3, SLFN12L, AC073052.1, OR7E128P, TRIM38, SPINK9, MAB21L3, AC092933.4, IRF3, OFD1, NEMF, KRI1, DENND3, AC009961.5, AC005086.2, CCDC82, RRN3P3, RSF1, PRKD2, PERM1, TCF25, CD163, AL691477.1, RP11-536C10.3, RP11-616K22.1,
AC007326.1, PNN, LAT, RP11-83A24.1, AC009120.3, CEP135, CDC37, INO80B, RDH13, GCC2, SNX29P2, ANKRD11, RP11-229P13.2, AC093826.1, PLA2G4B, ANKDD1A, RP11-749H20.3, RPSAP36, DGKA, TMC4, CLEC2D, CYP3A5, PNKP, POU2F2, ERCC5,
AL354828.2, SCAF11, ANKRD36B, SLC38A6, BDP1, ZFC3H1, SPDYE3, CABP4, PHF14, UPF2, ZFP91-CNTF, STK3, TOP6BL, LRRFIP1, NBPF10, RPL7L1P12, ZNF707, RBM25, ANKMY1, VPS9D1, ADAMTSL3, PMS2P3, IFI16, CDK11A, CTB-159G17.3,
LUC7L3, DNASE1, TMEM106A, BAZ1A, HMGB1P3, ANKRD36, FAM156B, ANKRD13D, TRPM4, CDK11B, USP4, CNTRL, TAOK3, SLTM, AC141586.5, GFUS, GLI4, CLNK, ZNF169, TRMT1, FRG1HP, SP110, ARHGAP26, ATAD5, ZNF276,
SH3BP2, PCED1B, HSP90AB4P, UGT2A1, AC004953.1, RAB4B, PRAM1, TBC1D17, STAG3L2, LIME1, RPS20P33, KCNK6, TMEM44, EGFL8, ANKS3, SYNE2, AC018442.1, ATRX, NOD1, STAG3L3, ZBTB7A, PLEKHN1, CCDC200, CEP290, RABL6,
CCDC9, CCDC66, EFCAB3, WASH7P, RP5-1041C10.3, IGSF6, TSLIG3C, RPS2P44, RHBDF2, CASP8AP2, NRDE2, CLASRP, NFATC2IP, CCDC57, CCDC142, TRIM56, PRKRIP1, LCAT, PSD4, AKAP13, ROCK1, P2RX7, RP11-231C14.4, MKNK1, TRAF5,
NSRP1, SLC26A8, RESF1, GPATCH1, FCRL5, TRIM52, HOXC9, EXD3, USP36, BAZ2B, C3orf62, IRF1, AC138645.2, PARP14, CTD-2179L22.1, DGLUCY, PTK6, ARID4B, RPL5P4, GSDMD, PMS2P9, RNPC3, RP11-631M6.2, WFDC11, CCDC88B,
SAMD9L, SPN, SPACA4, TLCD2, SULT1A3, GRK2, HLA-F, SLC12A9, LGALS9, PTPN7, CDCA4P4, AGAP4, GABPB2, RABEP2, NSRP1P1, RTEL1-TNFRSF6B, STING1, DHX34, NPIPB5, FTLP14, NKTR, CDK18, TSHZ2, ZNF233, STX4,
UPK3BL1, POLR2J3, ARRDC1, PHF20L1, POU5F1, TCIRG1, CWC25, MX2, MROH7, RP11-526A4.1, DENND6B, ANKRD36C, FNBP4, EHMT1, KMT2B, CCDC90B, IRF9, AC009950.1, SH2D3A, OR7E126P, LTB4R, AGAP5, WASH3P, CENPT, GOLGB1,
ACIN1, RP11-252A24.2, FAM111A, MSH5, TBC1D8B, ABCA7, SYT15, ZRSR2, ZNF587, SAFB2, SLC8B1, CEP128, ZNFX1, MINDY2, SAP25, HMGB1P24, SFSWAP, THAP12P7, PHYKPL, FUT2, JAK3, USP42, NEK8, OGFR, BPTF,
DTX2P1, AKAP9, WASH6P, PHKG2, PTPRE, GBP4, ARHGEF1, SDHAP1, PTPN18, MEF2B, RPL32P3, ZNF785, RP3-405J10.2, RIF1, ARAP3, IDUA, BCLAF3, NLRC5, SLC27A1, NOXA1, RNF213, SPDYE1, EPS8L1, NPIPB3, SH3GL1P3

Transcription factor: SP140L (SP140 like nuclear body protein)
